spermatogenic failure 101
Drosophila melanogaster, Alliance of Genome Resources disease annotations

A spermatogenic failure characterized by male infertility due to nonobstructive azoospermia that has material basis in homozygous or compound heterozygous mutation in the ATG4D gene on chromosome 19p13.

Identifier: DOID:0070730
Synonyms: SPGF101
Parent terms: is a autosomal recessive disease; is a spermatogenic failure
Evidence codes: IEA electronic annotation

Associated genes (1):
- Atg4b (Autophagy-related 4b): implicated via orthology, IEA based on ATG4D (Hsa)
